Organism: Homo sapiens
Source: Probes & Drugs

Targets (5):
- TPCN1 (two pore segment channel 1): activator; biochemical pActivity 6.52
- MCOLN1 (mucolipin TRP cation channel 1): activator; biochemical pActivity 7.32
- MCOLN2 (mucolipin TRP cation channel 2): activator
- TPCN2 (two pore segment channel 2): activator; biochemical pActivity 6.4
- MCOLN3 (mucolipin TRP cation channel 3): activator

Compound: phosphatidyl (3,5) inositol biphosphate
